Cell type: Interneurons
Species: Mus musculus
Database: PanglaoDB
Organ: Brain
Germ layer: Ectoderm

Canonical markers (49):
- Adgrl2 (adhesion G protein-coupled receptor L2)
- Arx (aristaless related homeobox)
- Calb1 (calbindin 1)
- Calb2 (calbindin 2)
- Chat (choline O-acetyltransferase)
- Cpne5 (copine V)
- Crh (corticotropin releasing hormone)
- Crhr1 (corticotropin releasing hormone receptor 1)
- Cxcl14 (C-X-C motif chemokine ligand 14)
- Dlx1 (distal-less homeobox 1)
- Dlx2 (distal-less homeobox 2)
- Dlx5 (distal-less homeobox 5)
- En1 (engrailed 1)
- Etv1 (ets variant 1)
- Evx1 (even-skipped homeobox 1)
- Gabra5 (gamma-aminobutyric acid type A receptor subunit alpha 5)
- Gad1 (glutamate decarboxylase 1)
- Grin2d (glutamate receptor, ionotropic, NMDA2D (epsilon 4))
- Grm1 (glutamate receptor, metabotropic 1)
- Htr3a (5-hydroxytryptamine (serotonin) receptor 3A)
- Isl1 (ISL1 transcription factor, LIM/homeodomain)
- Kcnip2 (Kv channel-interacting protein 2)
- Lhx1 (LIM homeobox protein 1)
- Lhx3 (LIM homeobox protein 3)
- Lhx5 (LIM homeobox protein 5)
- Lhx6 (LIM homeobox protein 6)
- Ndnf (neuron-derived neurotrophic factor)
- Nos1 (nitric oxide synthase 1, neuronal)
- Npy (neuropeptide Y)
- Nxph1 (neurexophilin 1)
- Oprm1 (opioid receptor, mu 1)
- Pax2 (paired box 2)
- Pax6 (paired box 6)
- Pde1a (phosphodiesterase 1A, calmodulin-dependent)
- Ccn3 (cellular communication network factor 3)
- Pnoc (prepronociceptin)
- Prkcg (protein kinase C, gamma)
- Ptpro (protein tyrosine phosphatase receptor type O)
- Pvalb (parvalbumin)
- Reln (reelin)
- Rgs10 (regulator of G-protein signalling 10)
- Cck (cholecystokinin)
- Sema3e (sema domain, immunoglobulin domain (Ig), short basic domain, secreted, (semaphorin) 3E)
- Gda (guanine deaminase)
- Slc5a7 (solute carrier family 5 (choline transporter), member 7)
- Sst (somatostatin)
- Tacr1 (tachykinin receptor 1)
- Vip (vasoactive intestinal polypeptide)
- Vsx2 (visual system homeobox 2)

Other markers (171):
Aak1, Abat, Abcc5, Abr, Acbd5, Acsl4, Adarb1, Adcy1, Adcy8, Adgra1, Adora2a, Agap1, Akap8l, Hap1, Apoc3, Aqp4, Arhgap21, Atg12, Bace1, Brinp1, Ca11, Cacna1e, Cacna1i, Cacnb1, Cacng2,
Cacng7, Caln1, Camk2a, Camk4, Camkv, Cask, Ccdc136, Ccn2, Cdh4, Cdhr1, Cdk17, Cdkl5, Ces1d, Cga, Chn1, Chst1, Cldn9, Cplx1, Dcaf7, Ddn, Deptor, Dhrs3, Disp2, Dlgap1, Dnajc6,
Dnm3, Dzank1, Eid2, Elmo1, Eml5, Eomes, Hlf, Fam81a, Fbxo11, Fbxw11, Fchsd2, Fgf12, Frrs1l, Fryl, Gabbr2, Gabra4, Gal, Gata2, Gng4, Gria4, Hivep2, Hpcal4, Hspa12a, Ids, Igsf21,
Ildr2, Inafm1, Isca1, Kcna2, Kcnc1, Kcnc2, Kcnk9, Kcnma1, Kcnq5, Kitl, L1cam, Lingo1, Lmo3, Lpgat1, Ly6g6e, Lynx1, Lypd1, Magee1, Nat14, Nbea, Ncald, Nefm, Nmb, Nptxr, Nrgn,
Nrip3, Nrn1, Nrsn2, Ntng1, Nxph4, Oxr1, Pacsin1, Parm1, Pcbp3, Pcf11, Pcp4l1, Pcsk2, Pde4a, Pdp1, Pianp, Pitx1, Pitx2, Plcb4, Pou2f2, Prkcb, Prkcd, Psd3, Ptpn3, Ptpn4, Rab15,
Rab26, Rab3b, Ramp3, Rgma, Rgs17, Rgs7bp, Rora, Rorb, Rprml, Scamp1, Scn2b, Scn8a, Scrt1, Shisa6, Shisa8, Shisa9, Shox2, Slc12a5, Slc16a1, Slc17a6, Slc17a7, Slc22a15, Slc36a1, Spock3, Spty2d1,
Srgap1, Srgap3, Surf1, Sv2b, Syn1, Synpr, Syt13, Syt7, Tceal3, Th, Timeless, Tmem132d, Tmem163, Trh, Trim9, Tshb, Vgf, Vldlr, Zdhhc17, Zdhhc22, Zic4
